phosphodiesterase I activity
Mus musculus, Gene Ontology annotations

Catalysis of the sequential hydrolytic removal of 5'-nucleotides from the 3'-hydroxy termini of 3'-hydroxy-terminated oligonucleotides.

Identifier: GO:0004528
Parent terms: is a exonuclease activity; is a phosphoric diester hydrolase activity
Aspect: molecular function
Evidence codes: EXP inferred from experiment; IBA biological aspect of ancestor; IDA direct assay; IEA electronic annotation; IMP mutant phenotype; ISO sequence orthology; ISS sequence or structural similarity

Genes annotated directly (4):
- Enpp1 (ectonucleotide pyrophosphatase/phosphodiesterase 1): enables, EXP PMID:11027689; IDA PMID:15096095; IDA PMID:1647027; IMP PMID:24770645; 4 more
- Enpp2 (ectonucleotide pyrophosphatase/phosphodiesterase 2): enables, IBA; ISO; ISS PMID:10473125
- Enpp3 (ectonucleotide pyrophosphatase/phosphodiesterase 3): enables, EXP PMID:23960081; IEA; ISS; ISO
- Fan1 (FANCD2/FANCI-associated nuclease 1): enables, EXP PMID:24981866; IEA; ISO
